Organism: Homo sapiens
Source: Harmonizome dataset Rummagene Transcription Factor Associations 2026
Set type: transcription factor
Association: gene-transcription factor associations from automated text-mining of biomedical literature
Measurement: association by text-mining

Genes (20):
SEPTIN9, HPSE2, MYB, AFF1, STPG1, MLLT1, ELL, MLLT6, RC3H1, CREBBP, KNL1, SEPTIN2, SNAPC3, BCL9L, ARMC3, MLLT3, TET1, MLLT10, SLC37A1, AFDN

Gene list: PMC12597565-main.nxml-Table_1-KMT2A_gene_partner_KMT2A
Study: PMC12597565
